Organism: Homo sapiens
Source: Alliance of Genome Resources disease annotations
Evidence codes: IAGP association of genotype and phenotype

Associated genes (1):
- FMN2 (formin 2): implicated, IAGP

Disease: autosomal recessive intellectual developmental disorder 47
An autosomal recessive intellectual developmental disorder that has material basis in homozygous mutation in the FMN2 gene on chromosome 1q43.
Identifier: DOID:0081211
Synonyms: INTELLECTUAL DISABILITY, AUTOSOMAL RECESSIVE 47; Mental Retardation, Autosomal Recessive 47; MRT47
Parent terms: is a autosomal recessive intellectual developmental disorder
